Set: nkt
Species: Homo sapiens
Database: Harmonizome dataset GeneRIF Biological Term Annotations
Set type: biological term
Association: gene-biological term associations from literature-supported statements describing functions of genes
Measurement: association by literature curation

Genes (72):
- CCR2 (C-C motif chemokine receptor 2)
- TRAV24 (T cell receptor alpha variable 24)
- SKP2 (S-phase kinase associated protein 2)
- BATF (basic leucine zipper ATF-like transcription factor)
- CXCR3 (C-X-C motif chemokine receptor 3)
- MIF (macrophage migration inhibitory factor)
- ZBTB16 (zinc finger and BTB domain containing 16)
- CCL4 (C-C motif chemokine ligand 4)
- MAP2K3 (mitogen-activated protein kinase kinase 3)
- MAP2K6 (mitogen-activated protein kinase kinase 6)
- CXCR5 (C-X-C motif chemokine receptor 5)
- IL13 (interleukin 13)
- IFNG (interferon gamma)
- CCL3 (C-C motif chemokine ligand 3)
- IL18 (interleukin 18)
- FOXP3 (forkhead box P3)
- UBA1 (ubiquitin like modifier activating enzyme 1)
- SP1 (Sp1 transcription factor)
- DAPK1 (death associated protein kinase 1)
- SLAMF1 (signaling lymphocytic activation molecule family member 1)
- KIR2DS1 (killer cell immunoglobulin like receptor, two Ig domains and short cytoplasmic tail 1)
- TP63 (tumor protein p63)
- NCR1 (natural cytotoxicity triggering receptor 1)
- IL33 (interleukin 33)
- IL2 (interleukin 2)
- FAS (Fas cell surface death receptor)
- IL7 (interleukin 7)
- CCR7 (C-C motif chemokine receptor 7)
- PDCD1 (programmed cell death 1)
- MKI67 (marker of proliferation Ki-67)
- TP53 (tumor protein p53)
- KIR2DL2 (killer cell immunoglobulin like receptor, two Ig domains and long cytoplasmic tail 2)
- PPARG (peroxisome proliferator activated receptor gamma)
- CD74 (CD74 molecule)
- CD1D (CD1d molecule)
- CXCL16 (C-X-C motif chemokine ligand 16)
- FCGR3A (Fc gamma receptor IIIa)
- LILRB2 (leukocyte immunoglobulin like receptor B2)
- TACSTD2 (tumor associated calcium signal transducer 2)
- CXCL13 (C-X-C motif chemokine ligand 13)
- CTNNB1 (catenin beta 1)
- DOCK8 (dedicator of cytokinesis 8)
- CXCR2 (C-X-C motif chemokine receptor 2)
- FOSL2 (FOS like 2, AP-1 transcription factor subunit)
- FCGR3B (Fc gamma receptor IIIb)
- BCL11B (BCL11 transcription factor B)
- ICOS (inducible T cell costimulator)
- IL4 (interleukin 4)
- CD274 (CD274 molecule)
- GNLY (granulysin)
- IL6 (interleukin 6)
- STAT3 (signal transducer and activator of transcription 3)
- A3GALT2 (alpha 1,3-galactosyltransferase 2)
- BIRC5 (baculoviral IAP repeat containing 5)
- KLRB1 (killer cell lectin like receptor B1)
- KIT (KIT proto-oncogene, receptor tyrosine kinase)
- IL12A (interleukin 12A)
- KLRK1 (killer cell lectin like receptor K1)
- ASNS (asparagine synthetase (glutamine-hydrolyzing))
- KRAS (KRas proto-oncogene, GTPase)
- SH2D1A (SH2 domain containing 1A)
- IL17A (interleukin 17A)
- TNFRSF10D (TNF receptor superfamily member 10d)
- RAG1 (recombination activating 1)
- STAT5B (signal transducer and activator of transcription 5B)
- CCR5 (C-C motif chemokine receptor 5)
- TNF (tumor necrosis factor)
- MAPK1 (mitogen-activated protein kinase 1)
- HLA-G (major histocompatibility complex, class I, G)
- HLA-DRB4 (major histocompatibility complex, class II, DR beta 4)
- IL15 (interleukin 15)
- BCL2L1 (BCL2 like 1)
